Organism: Escherichia coli K-12 MG1655
Source: iModulonDB, dataset precise1k
Method: independent component analysis of an RNA expression compendium
Expression variance explained: 0.37%

Member genes:
- sodB (b1656): superoxide dismutase (Fe) [Energy production and conversion]
- nrdH (b2673): glutaredoxin-like protein [Post-translational modification, protein turnover,and chaperones]
- nrdI (b2674): dimanganese-tyrosyl radical cofactor maintenance flavodoxin NrdI [Nucleotide transport and metabolism]
- nrdE (b2675): ribonucleoside-diphosphate reductase 2 subunit alpha [Nucleotide transport and metabolism]
- nrdF (b2676): ribonucleoside-diphosphate reductase 2 subunit beta [Nucleotide transport and metabolism]
- nrdG (b4237): anaerobic ribonucleoside-triphosphate reductase activating protein [Post-translational modification, protein turnover,and chaperones]
- nrdD (b4238): anaerobic ribonucleoside-triphosphate reductase [Nucleotide transport and metabolism]

iModulon: NrdR iModulon
Regulator: NrdR
Function: Ribonucleoside reduction
Category: Uncharacterized
Overlap with the known regulon: precision 86%, recall 67%
